Organism: Homo sapiens
Source: Probes & Drugs

Targets (15):
- TCF7L2 (transcription factor 7 like 2): biochemical pActivity 4.75
- PRKCG (protein kinase C gamma): biochemical pActivity 7.3
- PRKCZ (protein kinase C zeta): biochemical pActivity 7.3
- PRKCB (protein kinase C beta): biochemical pActivity 7.3
- CTNNB1 (catenin beta 1): biochemical pActivity 4.75
- PRKCH (protein kinase C eta): biochemical pActivity 7.3
- APC (APC regulator of Wnt signaling pathway): biochemical pActivity 4.27
- MAPT (microtubule associated protein tau): biochemical pActivity 4.5
- PRKCE (protein kinase C epsilon): biochemical pActivity 7.3
- PRKCQ (protein kinase C theta): biochemical pActivity 7.3
- PRKCA (protein kinase C alpha): biochemical pActivity 7.3
- THRB (thyroid hormone receptor beta): biochemical pActivity 4.35
- SYK (spleen associated tyrosine kinase): biochemical pActivity 5.96
- CDH1 (cadherin 1): biochemical pActivity 4.89
- PRKCD (protein kinase C delta): biochemical pActivity 7.3

Compound: CALPHOSTIN C
